Set: LINC00163
Species: Homo sapiens
Database: Enrichr library lncHUB lncRNA Co-Expression
Set type: genes whose expression correlates most with the named gene across public RNA-seq samples
Resource: https://amp.pharm.mssm.edu/lnchub/

Genes (100):
ACTC1, ACTG2, ACTN1, ADAMTSL4, ADARB1, ADRB3, AGER, AMOTL1, AOC3, ARHGAP10, ASB5, C1QTNF7, C22orf23, CALD1, CASQ2, CAV1, CAVIN1, CAVIN2, CCDC69, CHRM2, CNN1, COL4A6, DAPK3, DES, DMPK,
EHBP1L1, EHD2, EML1, EOGT, FHL3, FILIP1, FLNA, FLNC, FOXF1, GLP2R, GRK5, GTF2A1L, HSPB6, HSPB7, JPH2, KCNMB1, LAMP3, LATS2, LMCD1, LMOD1, MAMDC2, MAP3K20, MAP7D1, MARCO, MARVELD1,
MCEMP1, MICALL1, MRGPRF, MSRB3, MYH11, MYL9, MYZAP, NDE1, NEK7, NEXN, NXN, OR5AS1, PALLD, PDLIM2, PDLIM3, PDLIM7, PGM5, POPDC1, POPDC2, PPP1R12C, PRDM6, PRX, PTGIS, PTGS1, RAP1A,
RBMS1, RBPMS2, RRAS, RTKN2, SFTPA1, SFTPA2, SFTPC, SFTPD, SGCA, SLC2A4, SLMAP, SMTN, SOCS3, STX11, SVIL, SYNM, SYNPO2, SYT15, TACR2, TBX4, TBX5, TGFB1I1, TNS1, TPM2, TUBB6
